# Glomerulonephritis, Membranoproliferative

Organism: Homo sapiens
Source: Enrichr library DisGeNET
Set type: genes associated with a disease
Resource: https://www.disgenet.org

Genes (36):
ADAMTS13, ALB, ANGPT2, C1QA, C3, CCL2, CCN2, CCR6, CDK2, CDKN1B, CFB, CFH, CFHR1, CFHR3, CFHR5, CXCR1, EDN1, EP300, F5, FN1, IGAN1, IL1B, MPO, MYOC, PFN1,
PON1, PRF1, RIT2, SERPINA1, SOX18, SPARC, TAGLN, TGFBR2, TSLP, VTN, VWF
